# gga-miR-1652

Organism: Gallus gallus
Source: miRDB v6.0
Method: targets predicted by MirTarget, scored from 50 to 100; a score above 80 is most likely real

Predicted targets, score 80 to 90 (55):
- LOXL2 (lysyl oxidase like 2)
- ADRA1B (adrenoceptor alpha 1B)
- PLA1A (phospholipase A1 member A)
- FAM124A (family with sequence similarity 124 member A)
- ELF5 (E74 like ETS transcription factor 5)
- ZMYND11 (zinc finger MYND-type containing 11)
- ALDH3A2 (aldehyde dehydrogenase 3 family member A2)
- KIF1B (kinesin family member 1B)
- BMPR1B (bone morphogenetic protein receptor type 1B)
- OTOL1 (otolin 1)
- CBX3 (chromobox 3)
- RAB14 (RAB14, member RAS oncogene family)
- DDX4 (DEAD-box helicase 4)
- CHD1 (chromodomain helicase DNA binding protein 1Z)
- CCR8 (C-C motif chemokine receptor 8)
- TBL1XR1 (transducin beta like 1X receptor 1)
- LOC424740 (uncharacterized LOC424740)
- PLEKHF2 (pleckstrin homology and FYVE domain containing 2)
- GRM8 (glutamate metabotropic receptor 8)
- FBXW8 (F-box and WD repeat domain containing 8)
- SLC1A4 (solute carrier family 1 member 4)
- PRMT2IP (PRMT2 interacting protein)
- ATG4B (autophagy related 4B cysteine peptidase)
- VIPR1 (vasoactive intestinal peptide receptor 1)
- UBIAD1 (UbiA prenyltransferase domain containing 1)
- TMEM120B (transmembrane protein 120B)
- ELFN1 (extracellular leucine rich repeat and fibronectin type III domain containing 1)
- LDB3 (LIM domain binding 3)
- STYK1 (serine/threonine/tyrosine kinase 1)
- TMPRSS3 (transmembrane serine protease 3)
- CLTC (clathrin heavy chain)
- TMEM26 (transmembrane protein 26)
- MEIS1 (Meis homeobox 1)
- TUBB1 (tubulin beta 1 class VI)
- MAP1A (microtubule associated protein 1A)
- KLHL17 (kelch like family member 17)
- PPP1R3A (protein phosphatase 1 regulatory subunit 3A)
- NIPAL2 (NIPA like domain containing 2)
- FGF19 (fibroblast growth factor 19)
- CDKN2C (cyclin dependent kinase inhibitor 2C)
- PRDM11 (PR/SET domain 11)
- ZNF319 (zinc finger protein 319)
- NKD1 (naked cuticle homolog 1)
- TMEM184A (transmembrane protein 184A)
- REL (REL proto-oncogene, NF-kB subunit)
- OXSR1 (oxidative stress responsive 1)
- XIRP1 (xin actin binding repeat containing 1)
- KCNAB2 (potassium voltage-gated channel subfamily A regulatory beta subunit 2)
- NRP2 (neuropilin 2)
- NABP1 (nucleic acid binding protein 1)
- NOTUM (NOTUM, palmitoleoyl-protein carboxylesterase)
- NRXN1 (neurexin 1)
- CACNA1C (calcium voltage-gated channel subunit alpha1 C)
- LYPD6 (LY6/PLAUR domain containing 6)
- CNOT4 (CCR4-NOT transcription complex subunit 4)

Predicted targets, score 90 to 100 (11):
- ERN1 (endoplasmic reticulum to nucleus signaling 1)
- B4GALNT3 (beta-1,4-N-acetyl-galactosaminyltransferase 3)
- KLHDC10 (kelch domain containing 10)
- SPIA9 (serpin family A member 1)
- LMF1 (lipase maturation factor 1)
- GJC2 (gap junction protein gamma 2)
- ZNRF2 (zinc and ring finger 2)
- ZNF608 (zinc finger protein 608)
- STX17 (syntaxin 17)
- RRAGA (Ras related GTP binding A)
- CDC42BPA (CDC42 binding protein kinase alpha)

Transcript models since retired from RefSeq, score 80 or more (68):
XM_015291897, XM_015286584, XM_015289870, XM_015286547, XM_015286598, XM_015276152, XM_004937516, XM_015283508, XM_015286485, XM_015287987, XM_015284580, XM_015286464, XM_015275878, XM_004941945, XM_015286507, XM_015286607, XM_015275886, XM_015283512, XM_015284574, XM_015275884, XM_015287983, XM_015287990, XM_015298993, XM_015286510, XM_015294293,
XM_015284690, XM_015286473, XM_015284568, XM_015287981, XM_015286652, XM_015283514, XM_015287988, XM_015286893, XM_015283520, XM_015283511, XM_015286581, XM_015296509, XM_015283515, XM_004949695, XM_015284909, XM_015275883, XM_015296511, XM_015286633, XM_015287982, XM_015286498, XM_015275879, XM_015283509, XM_004936780, XM_015286657, XM_015286441,
XM_004947438, XM_015276394, XM_015278951, XM_015298131, XM_015275881, XM_015291763, XM_015286578, XM_015291288, XM_015276393, XM_015295773, XM_015287984, XM_015300078, XM_015286558, XM_015293599, XM_015286643, XM_015289871, XM_015283510, XM_004934483
